Organism: Homo sapiens
Source: Rat Genome Database disease ontology annotations
Evidence codes: IAGP association of genotype and phenotype; ISS sequence or structural similarity

Genes annotated directly (1):
- ACTC1 (actin alpha cardiac muscle 1): IAGP from OMIM; ISS from MouseDO

Disease: dilated cardiomyopathy 1R
A dilated cardiomyopathy that has material basis in mutation in the ACTC1 gene on chromosome 15q14.
Identifier: DOID:0110456
Synonyms: CMD1R
Parent terms: is a autosomal dominant disease; is a dilated cardiomyopathy
